Organism: Homo sapiens
Source: miEAA, HMDD precursor

microRNAs (9):
hsa-let-7c, hsa-mir-106b, hsa-mir-137, hsa-mir-200a, hsa-mir-200c, hsa-mir-217, hsa-mir-363, hsa-mir-490, hsa-mir-93

microRNA set: Leiomyoma
